# enlarged thorax

Organism: Homo sapiens
Source: Harmonizome dataset HPO Gene-Disease Associations
Set type: phenotype
Association: gene-phenotype associations by mapping disease genes to disease phenotypes
Measurement: association by data aggregation

Genes (41):
- A2ML1 (alpha-2-macroglobulin like 1)
- ACAN (aggrecan)
- BCOR (BCL6 corepressor)
- BRAF (B-Raf proto-oncogene, serine/threonine kinase)
- CANT1 (calcium activated nucleotidase 1)
- CCDC8 (coiled-coil domain containing 8 subunit of 3M complex)
- CHST3 (carbohydrate sulfotransferase 3)
- CILK1 (ciliogenesis associated kinase 1)
- COL11A1 (collagen type XI alpha 1 chain)
- COL11A2 (collagen type XI alpha 2 chain)
- COL2A1 (collagen type II alpha 1 chain)
- CUL7 (cullin 7)
- DYM (dymeclin)
- EIF2AK3 (eukaryotic translation initiation factor 2 alpha kinase 3)
- FAM111A (FAM111 trypsin like peptidase A)
- FAM20C (FAM20C golgi associated secretory pathway kinase)
- FGFR3 (fibroblast growth factor receptor 3)
- FUCA1 (alpha-L-fucosidase 1)
- GUSB (glucuronidase beta)
- HRAS (HRas proto-oncogene, GTPase)
- KAT6B (lysine acetyltransferase 6B)
- KIF22 (kinesin family member 22)
- KRAS (KRas proto-oncogene, GTPase)
- LBR (lamin B receptor)
- LMNA (lamin A/C)
- LRP5 (LDL receptor related protein 5)
- NAA10 (N-alpha-acetyltransferase 10, NatA catalytic subunit)
- NRAS (NRAS proto-oncogene, GTPase)
- OBSL1 (obscurin like cytoskeletal adaptor 1)
- P3H1 (prolyl 3-hydroxylase 1)
- PTPN11 (protein tyrosine phosphatase non-receptor type 11)
- RAB33B (RAB33B, member RAS oncogene family)
- RAF1 (Raf-1 proto-oncogene, serine/threonine kinase)
- RIT1 (Ras like without CAAX 1)
- SOS1 (SOS Ras/Rac guanine nucleotide exchange factor 1)
- TRAPPC2 (trafficking protein particle complex subunit 2)
- TRIP11 (thyroid hormone receptor interactor 11)
- TRPV4 (transient receptor potential cation channel subfamily V member 4)
- WNT7A (Wnt family member 7A)
- XYLT1 (xylosyltransferase 1)
- ZMPSTE24 (zinc metallopeptidase STE24)

Link: http://compbio.charite.de/hpoweb/showterm?id=HP:0100625
